Organism: Homo sapiens
Source: Enrichr library Rummagene signatures
Set type: gene sets mined from supplementary tables of open-access papers
Resource: https://rummagene.com/

Labelled up (1560):
ABCB7 ABCB8 ABCC6 ABCF1 ABCG2 ABHD11 ABHD3 ACCS ACER1 ACIN1 ACOT4 ACOT9 ACP2 ACP3 ACSL1 ACSL4 ACSL6 ACTG2 ACTR2 ADAM28 ADAMTS2 ADAMTS6 ADAP2 ADGRA1 ADGRE1
ADGRE2 ADGRE5 ADI1 ADO ADSL AEBP2 AGBL1 AGER AGO1 AGPAT3 AHCTF1 AHCY AHNAK AHSG AIFM1 AK1 AK2 AK4 AK4P3 AKAP17A AKAP17BP AKNA AKR7A2 AKR7A3 AKR7L
AKT1S1 AKT2 ALCAM ALDH1A2 ALDH3A2 ALDH3B2 ALG13 ALKBH4 ALKBH7 ALOX15B ALYREF AMN AMT ANAPC7 ANG ANKFY1 ANKRD12 ANKRD28 ANKRD53 ANKS3 ANKZF1 ANP32B ANP32E ANTKMT ANXA5
AOAH AOC3 AP1AR AP2A2 AP2M1 AP4M1 APBB1 APC APEH APLP2 APOA2 APOBEC3B APOBEC3D APOBEC3F APOBEC3G APOBEC3H APOC1 APOL1 APOL2 APOL3 APOL4 ARAP2 ARFIP2 ARHGAP30 ARHGAP4
ARHGAP45 ARHGEF2 ARID1A ARID2 ARID4B ARL3 ARL4A ARMC10 ARMC8 ARMCX3 ARPC2 ARPC5L ARRB2 ARSA ASAH1 ASB6 ASGR1 ASH1L ASPH ASPHD2 ASXL2 ATG12 ATG3 ATG9B ATP2B1
ATP5PF ATP6AP2 ATP6V0A1 ATP6V0E1 ATP6V1G1 ATXN3 ATXN7L1 AURKAIP1 AUTS2 B4GALT5 BACE1 BANF2 BANP BAX BBS1 BCL2 BCL6 BCLAF3 BHLHA15 BHMT2 BIRC5 BMF BMP8A BMP8B BNC2
BNIP1 BNIP3L BRAF BRD4 BRD9 BTF3 BTG2 BTRC BUB3 C1D C1GALT1 C2 C2CD5 C8orf44-SGK3 CACNA1A CACNA1D CACNG7 CAGE1 CALCOCO2 CALM1 CALM2 CALM3 CALML4 CALU CAMK2D
CAMK4 CANX CAPN5 CASC3 CASP1 CASP8 CAST CATSPER2 CAV1 CBR1 CBX6 CBX7 CCAR1 CCDC107 CCDC112 CCDC117 CCDC146 CCDC149 CCDC18 CCDC180 CCDC184 CCDC34 CCDC47 CCDC61 CCDC82
CCL5 CCND3 CCNI CCNL2 CCNQ CCNT2 CCPG1 CCT5 CD163 CD1D CD244 CD2BP2 CD302 CD40 CD59 CD74 CD82 CD93 CDC16 CDC42EP3 CDC5L CDC6 CDCA7L CDK11A CDK11B
CDK5RAP3 CEACAM20 CEBPB CELF1 CELF2 CEP290 CEP63 CEPT1 CES2 CES5A CFAP119 CFAP44 CFAP92 CHEK1 CHFR CHKA CHL1 CHML CHMP4B CHMP4BP1 CHTF8 CHURC1 CITED1 CIZ1 CKS1B
CLCN6 CLDN10 CLEC12A CLN8 CLTB CMTM6 CNBP CNOT11 CNOT2 CNOT4 CNR1 CNTN3 CNTRL COA6 COA7 COMMD9 COMTD1 COPS4 CORO1B COX20 COXFA4L2 CPA4 CPEB4 CPSF7 CPT1A
CPVL CPZ CR1 CR1L CRAT CRB3 CRCP CREB3L2 CREBL2 CREBZF CRIP3 CRIPT CRTC1 CRY2 CRYBB3 CSAD CSF2RB CSK CSNK1D CSPP1 CST8 CTAGE1 CTAGE15 CTAGE4 CTAGE6
CTAGE8 CTAGE9 CTCF CTDSP1 CTNNB1 CTNND1 CTSD CTSS CTSZ CTU1 CWC27 CXCL16 CXXC5 CYB5D1 CYB5R3 CYFIP1 DACT2 DAPK2 DBF4 DCAF11 DCAF12 DCAF6 DCBLD1 DCP1B DCP2
DCPS DCTN1 DCTN2 DCUN1D5 DDB2 DDX1 DDX17 DDX19B DDX21 DDX3X DDX46 DDX52 DEAF1 DEDD2 DEFB118 DEGS1 DEK DELE1 DENND3 DENND5B DERPC DGKZ DHRS7 DHX37 DIAPH1
DIS3 DISC1 DLGAP1 DLGAP4 DLL3 DMAC2 DMXL2 DNAH2 DNAJA1 DNAJB12 DNAJB6 DNAJC13 DNAJC14 DNAJC5G DNHD1 DNM1L DNM3 DOC2A DOCK4 DOHH DOK3 DPAGT1 DPH2 DPM1 DPYSL2
DPYSL3 DSE DTNBP1 DUSP23 DUSP3 DVL2 DYNLRB1 DYRK1A EAPP ECE1 ECEL1 EDA EFCAB8 EFEMP2 EFNA4 EFTUD2 EGFLAM EHBP1L1 EIF2AK1 EIF2AK2 EIF2S2 EIF3C EIF3CL EIF3I EIF3J
EIF4EBP2 EIF4ENIF1 EIF4G1 ELAC2 ELAVL4 ELF1 ELF2 ELL2 ELN ELOA ELOF1 EMC1 EMILIN2 EMP3 ENDOG ENTPD6 ENTREP2 EOLA1 EOLA2 EOMES EPB41 EPB41L2 EPB41L3 EPB41L5 EPHX1
ERCC1 ERCC6 ERICH1 ERMARD ERP44 ETV6 EXOSC4 EZH1 FAM133A FAM133B FAM20C FAM228B FAM229A FAM76A FAM76B FAM81B FAM91A1 FANCL FBN2 FBXO3 FBXO36 FBXO6 FBXW7 FCGR1A FCGR1BP
FCHO1 FCN1 FCN2 FCRL3 FCRL5 FERD3L FFAR2 FGL2 FIBCD1 FICD FILIP1 FKBP8 FLI1 FNBP1L FNBP4 FOLR2 FOLR3 FOXM1 FRY FUOM FXR1 FYTTD1 GABARAP GABPB2 GADD45B
GALNT1 GALNT6 GANC GAREM2 GAS2L1 GCSH GDF11 GDPD5 GFI1 GFPT1 GGA3 GGT1 GGT2P GGT3P GGTLC1 GGTLC2 GGTLC3 GIGYF2 GIMAP8 GINM1 GINS4 GJC1 GJD3 GJD4 GLRX2
GLS GLUD1 GLUD2 GMEB1 GMNN GNAL GNAS GNG2 GNG4 GNGT2 GOLGA3 GOLIM4 GON4L GPAT3 GPATCH11 GPBP1 GPKOW GPN1 GPR155 GPR162 GPR35 GPR6 GRIK3 GRK3 GSG1
GSK3A GSN GSS GSTP1 GSTT1 GTPBP8 H2AC4 H2AC8 H4C1 H4C11 H4C12 H4C13 H4C14 H4C15 H4C16 H4C2 H4C3 H4C4 H4C5 H4C6 H4C8 H4C9 HARS2 HAS1 HAUS8
HBA1 HBA2 HBS1L HCLS1 HECA HECTD2 HECTD4 HEXD HFE HIC1 HIPK3 HK1 HLA-DRA HLTF HM13 HMGCR HMGN3 HMGXB3 HNMT HNRNPA2B1 HNRNPC HNRNPCL1 HNRNPCL2 HNRNPCL4 HNRNPDL
HNRNPF HNRNPL HNRNPR HNRNPU HNRNPUL1 HNRNPUL2 HP1BP3 HRH2 HS1BP3 HSD17B4 HSP90AB1 HSP90AB3P HSPA1B HSPD1 HTR3A HVCN1 HYAL1 IDS IER3 IER5L IFFO2 IFNAR1 IFNGR2 IFRD2 IFT122
IFT52 IK IL10RA IL10RB IL11RA IL15RA IL18BP IL27RA ILF3 ING4 INKA1 INO80C INSYN1 INTS3 IP6K2 IQCB1 IRAG2 IRAK1BP1 IRF2BP2 IRGQ ISM2 ITCH ITGAD ITGAX ITGB4
ITPR3 ITSN1 ITSN2 JAM2 JAML JDP2 JMJD6 JUND KANSL2 KARS1 KATNA1 KATNB1 KATNBL1 KBTBD11 KCNAB2 KCNH3 KCNT1 KCTD20 KCTD8 KDM2B KDM4C KHK KHNYN KIAA0753 KIAA1191
KIF13A KIF1B KIF3A KIF6 KIF9 KIFC3 KIRREL2 KLC1 KLHDC4 KLHL18 KLHL2 KLHL27 KLHL42 KLK8 KLRC1 KLRC4 KPNB1 KRABD3 KRAS KREMEN2 KRT72 KYNU L3MBTL3 LACTB LAGE3
LAMB1 LAMTOR1 LAMTOR4 LARGE2 LARP7 LASP1 LATS1 LCMT2 LCOR LEMD3 LEPR LGALS3 LIAS LIG1 LILRA5 LLGL2 LLPH LMLN LMNA LMO3 LOXL1 LPGAT1 LRATD1 LRRC25 LRRC37A
LRRC37A2 LRRC37A3 LRRC37B LRRC58 LRRFIP1 LRRFIP2 LRRK2 LRWD1 LSAMP LSM11 LSP1 LTBP3 LTV1 LUC7L LUC7L3 LY75 LY75-CD302 LY9 LYAR LYN LYPD5 LYPLA1 LYPLA2 LYST LYZ
LZIC MACF1 MAD2L1BP MAEL MAFB MAFG MAGT1 MAML1 MAN2C1 MAP1LC3A MAP2K3 MAP3K14 MAP3K20 MAP7D1 MAPK14 MAPK8IP3 MAPKAP1 MARCHF1 MARCHF5 MARK2 MARK3 MARVELD3 MAT2A MATR3 MBD4
MCM10 MCM3AP MCM5 MCRIP1 MCTP1 MDK MDM2 MECP2 MED15 MED23 MEF2C MEFV MEIS2 MEPCE METAP2 METTL21A MFAP3 MGAT1 MGME1 MIA2 MICAL1 MICOS10 MICU1 MIDN MIEF2
MIMS1 MKI67 MLKL MME MMP25 MNDA MOB1A MOB3C MOBP MOG MOGS MOK MON1B MORF4L2 MPDU1 MPEG1 MPP1 MPZL3 MRAS MRE11 MRPL10 MRPL33 MRPL4 MRPS24 MRPS5
MRTFA MS4A4A MS4A4E MS4A6A MS4A6E MSH6 MSN MSS51 MT-ND3 MT1X MT2A MTAP MTARC1 MTDH MTFR1L MTG1 MTHFD2 MTMR14 MTUS1 MVK MXD4 MYBPC1 MYCBP2 MYD88 MYH9
MYL11 MYL3 MYL6 MYO18B MYO5A NAA11 NAA16 NAA30 NAA35 NAB1 NAP1L3 NAPG NASP NCBP3 NCCRP1 NCOA7 NCR1 NDRG2 NDUFB2 NDUFC2 NDUFC2-KCTD14 NDUFS2 NDUFS3 NECAP1 NEK1
NFE2L1 NFIX NFKB1 NFKB2 NFKBIB NFKBIE NGDN NHERF2 NHP2 NIBAN3 NIN NIPA2 NLRP1 NLRP3 NME6 NOAZFP NOS1 NOTCH4 NPEPPS NPM1 NR1D2 NR1I3 NR2C2 NR3C1 NR3C2
NR4A2 NRAS NRBP2 NRDC NRIP1 NSD1 NSMF NT5C NUCKS1 NUDT17 NUDT3 NUDT9 NUP155 NUP43 NUP50 NUP58 NUP62 NXF1 NXPE3 OAS1 OAZ1 OAZ2 OBI1 ODF2 OGDH
OGG1 OLFM1 OLR1 OPA1 OPA3 OR10H1 OR10H2 OR10H5 OR52K1 OR52K2 OR6B1 OR8J2 OR8J3 OR9Q1 OS9 OSBPL5 OSCAR OTUD1 OTUD4 OTUD6B OXR1 P2RX7 P2RY1 P2RY13 P4HA1
PABIR2 PABPC4 PABPN1 PACS2 PACSIN2 PAF1 PAK1 PAPLN PAPOLA PAPOLB PARK7 PARP9 PARVB PASK PAX3 PAX5 PCBP2 PCCB PCK2 PCMT1 PCSK7 PCYT1A PDCD6 PDE4DIP PDGFB
PDRG1 PDXDC1 PDXDC2P PDYN PEAK1 PEF1 PEX2 PFKFB2 PFKFB3 PFKP PFN2 PGAM1 PGAM4 PGAM5 PGAP2 PGAP6 PGD PHF1 PHF20L1 PHIP PHRF1 PHYKPL PIGG PIGU PIK3R1
PIK3R5 PILRB PIMREG PIP4K2C PIPOX PLCXD3 PLEKHB1 PLEKHG2 PLEKHN1 PLEKHO2 PLIN3 PLXNC1 PMAIP1 PNN PNOC PNPLA6 POC1B POGK POGLUT1 POGZ PON2 POU2F2 PPARD PPBP PPDPF
PPFIBP2 PPIE PPIL4 PPIL6 PPM1A PPP1R12A PPP1R12C PPP1R15B PPP1R9A PPP1R9B PPP2R3B PPP2R3C PPP3CA PPP4R2 PPT2 PPWD1 PRELID1 PRKAG2 PRKAR1B PRKAR2B PRKCD PRMT5 PRR29 PRR7 PRTN3
PSAP PSIP1 PSMA4 PSMB1 PSMB6 PSMC2 PSMC3IP PSMC5 PSMD2 PSMD4 PSMD5 PTCD1 PTGES3 PTGR2 PTK7 PTMA PTP4A2 PTPN12 PTPN13 PTPN18 PTPN5 PTPRS PTX3 PYHIN1 QKI
R3HCC1L RAB12 RAB20 RAB24 RAB27A RAB32 RAB3A RAB3D RAB44 RAB5B RABGAP1L RABL6 RAC1 RAD23B RAI14 RALGAPA2 RALGPS1 RAN RAP1A RAP1B RAP1BL RAP1GAP2 RAPGEF2 RASA2 RASAL2
RASGRF1 RASIP1 RASSF2 RBBP4 RBM14 RBM14-RBM4 RBM17 RBM25 RBM28 RBM38 RBM39 RBPJ RBPMS RCAN1 RCE1 RCN1 RCOR3 RCSD1 RDM1 REEP4 REN RETREG3 RFPL1 RFPL2 RFPL3
RFPL4A RFPL4AL1 RGS3 RHNO1 RHOB RHOC RIBC1 RIC1 RIN3 RIPOR2 RIT1 RMI1 RMP64 RNASE6 RNASEH2A RNASET2 RNF122 RNF13 RNF14 RNF145 RNF166 RNF6 RNPEPL1 ROBO2 RP2
RPL26 RPL26L1 RPL4 RPL7L1 RPLP0 RPLP0P6 RPS17 RPS5 RPS6KA2 RPSA RPSA2 RPUSD3 RRM2B RRN3 RRN3P2 RRS1 RSRP1 RSU1 RTF2 RTN3 RUBCNL RUFY3 RUNX1 RUNX1T1 S100A8
SACM1L SAFB SALL2 SALL4 SAMD12 SAMHD1 SAMSN1 SAPCD2 SAT1 SAT2 SATB2 SCAF4 SCAF8 SCARF1 SCD SCIMP SCNM1 SDCBP SDF2L1 SDF4 SEC11A SEC14L1 SEC24B SELENOS SEMA4D
SENP2 SEPTIN7 SEPTIN8 SERAC1 SERBP1 SERINC3 SERPINA1 SERPINB6 SERPINB7 SESN1 SESN2 SEZ6 SF3B2 SF3B5 SGK3 SGO1 SH3BGRL3 SH3BP4 SH3BP5 SH3D19 SH3GL1 SHC1 SHOC2 SHOX2 SHTN1
SIGLEC10 SIGLEC11 SIGLEC16 SIN3B SIPA1 SIRAL1 SIRPB1 SIRPG SKP2 SLA SLAMF7 SLBP SLC11A1 SLC12A2 SLC12A4 SLC16A5 SLC18A1 SLC1A5 SLC23A1 SLC24A4 SLC25A16 SLC25A26 SLC25A36 SLC25A42 SLC25A51
SLC25A52 SLC27A1 SLC2A8 SLC30A3 SLC30A8 SLC31A2 SLC35A3 SLC35A4 SLC36A1 SLC38A4 SLC44A3 SLC4A2 SLC4A4 SLC50A1 SLC6A11 SLC7A7 SLC8A1 SLC8B1 SLCO3A1 SLF2 SLIRP SLK SLMAP SLTM SMARCB1
SMCR8 SMG1 SMG8 SMIM13 SMIM7 SMS SMYD3 SNRNP40 SNU13 SNUPN SNW1 SNX10 SNX3 SNX6 SOCS6 SOD2 SON SOX6 SP100 SPATA13 SPATA6L SPATS2 SPC24 SPCS1 SPDYE4
SPHK1 SPI1 SPOPL SPPL2B SPR SPRYD7 SPTLC1 SRF SRP19 SRP72 SRPRB SRRT SRSF10 SRSF11 SS18L1 SSBP4 SSC5D SSH2 SSR1 ST3GAL4 ST6GAL2 STAMBP STARD4 STARD7 STAT5A
STIM1 STK24 STK32C STK35 STK38 STOML2 STRADA STUB1 STXBP6 SUCLG1 SUCO SULF2 SUMO1 SUPT5H SURF4 SUSD1 SUSD5 SVIL SWAP70 SYCP2L SYF2 SYK SYNE3 SYTL1 TAF12
TALDO1 TAOK1 TBATA TBC1D10A TBC1D10C TBC1D31 TBC1D9 TBCC TBCEL TBK1 TBL1X TBL1Y TBR1 TCAIM TCEAL7 TCF7 TCF7L2 TCL1B TCTN1 TEAD1 TECPR2 TENT5C TEX264 TFEC TGFBR3
THADA THBS4 THEMIS2 THOC1 THOC3 THOC7 THOP1 TIAM1 TICAM1 TIPARP TIPRL TK2 TLK2 TLL1 TLR2 TM9SF2 TMCO1 TMED9 TMEM127 TMEM170A TMEM184B TMEM196 TMEM217 TMEM217B TMEM258
TMEM45A TMEM53 TMEM68 TMEM9B TMSB4X TNFAIP2 TNFRSF10A TNFRSF10B TNFRSF10C TNFRSF10D TNFRSF11A TNFSF12 TNFSF12-TNFSF13 TNFSF13B TNIP1 TNIP2 TNKS2 TNNI2 TNPO1 TNRC6A TNRC6B TOM1 TOMM20 TOP1MT TOP3A
TOR1AIP1 TOR1AIP2 TOR4A TOX TP53BP1 TPD52L1 TPM2 TPM3 TPM4 TPPP TRA2B TRABD TRAF3IP3 TRAK1 TRAPPC11 TRAPPC2L TREM1 TRH TRIM15 TRIM17 TRIM2 TRIM38 TRIM44 TRIM50 TRIM55
TRIM58 TRIM65 TRIOBP TRIT1 TRMT2A TSLIG3A TSSC4 TTC14 TTC27 TTC3 TTC8 TTF1 TTLL3 TUBA1A TUBA1B TUBB4A TUBGCP2 TUT4 TUT7 TXN2 TXNDC2 TXNL4A TYW2 UBA3 UBAP2L
UBE2D2 UBE2D3 UBE2E1 UBE3A UBL7 UBP1 UBXN11 UBXN4 UBXN7 UFC1 UFD1 ULK2 UNG UPF3A UPF3B UPRT UQCR11 USP11 USP13 USP15 USP33 USP5 UTP3 UVSSA UXT
VAMP1 VAMP3 VCAN VCPKMT VDAC2 VEGFA VHL VKORC1 VMA12 VMA21 VMP1 VOPP1 VPS13C VPS35L VPS39 VPS41 VRK2 VWA5A WARS1 WDR19 WDR43 WDR88 WFDC11 WHR1 WHRN
WIPI2 WNK2 WSB1 XBP1 XPNPEP2 XRCC3 YBX1 YBX3 YTHDC1 YWHAE YWHAZ YY1AP1 ZBED3 ZBTB21 ZBTB22 ZBTB37 ZBTB5 ZBTB7B ZC3H12D ZC3H18 ZDHHC9 ZEB1 ZEB2 ZFAND2B ZFP36
ZFP36L2 ZMYM2 ZNF12 ZNF124 ZNF136 ZNF248 ZNF266 ZNF292 ZNF454 ZNF467 ZNF526 ZNF561 ZNF562 ZNF575 ZNF579 ZNF605 ZNF607 ZNF628 ZNF655 ZNF664 ZNF670 ZNF672 ZNF692 ZNF697 ZNF7
ZNF706 ZNF830 ZNF880 ZNRF1 ZPBP2 ZRANB1 ZRANB2 ZXDA ZXDB ZXDC

Gene set: PMC9707336-Table 2.Xlsx-Up Test Vs Control-GeneSymbol
Study: PMC9707336
